GO term: cellular response to reactive oxygen species
Species: Caenorhabditis elegans
Database: Gene Ontology annotations
Description: Any process that results in a change in state or activity of a cell (in terms of movement, secretion, enzyme production, gene expression, etc.) as a result of a reactive oxygen species stimulus. Reactive oxygen species include singlet oxygen, superoxide, and oxygen free radicals.
Identifier: GO:0034614
Synonyms: cellular response to active oxygen species; cellular response to AOS; cellular response to reactive oxidative species; cellular response to reactive oxygen intermediate; cellular response to ROI; cellular response to ROS
Parent terms: is a response to reactive oxygen species; is a cellular response to oxidative stress; is a cellular response to oxygen-containing compound
Child terms with annotated genes: cellular response to hydrogen peroxide (3); cellular response to oxygen radical (6)
Aspect: biological process
Evidence codes: IMP mutant phenotype

Genes annotated directly (3):
- gpx-1 (Glutathione peroxidase 1): involved in, IMP PMID:21980510
- pdk-1 (3-phosphoinositide-dependent protein kinase 1): involved in, IMP PMID:28632756
- atf-7 (Transcription factor atf-7): involved in, IMP PMID:28632756

Further genes annotated to more specific terms (8):
F02E9.5, nth-1, prdx-2, sod-1, sod-2, sod-3, sod-4, sod-5
